# Hypoplastic iris stroma

Organism: Homo sapiens
Source: DisGeNET, all sources
Class: Finding

Score 0.1 to 0.3 (7):
CHN1, FOXC1, MITF, PAX3, PITX2, MAFB, COL25A1

UMLS: C1860344
